Organism: Homo sapiens
Source: DisGeNET, all sources
Class: Congenital Abnormality

Score 0.1 to 0.3 (6):
- COL7A1 (collagen type VII alpha 1 chain)
- LAMA3 (laminin subunit alpha 3)
- LAMB3 (laminin subunit beta 3)
- LAMC2 (laminin subunit gamma 2)
- BMS1 (BMS1 ribosome biogenesis factor)
- DLL4 (delta like canonical Notch ligand 4)

Disease: Congenital localized absence of skin
UMLS: C2673597
